Organism: Mus musculus
Source: miEAA, KEGG mature

microRNAs (40):
mmu-miR-101a-3p mmu-miR-361-5p mmu-miR-23b-3p mmu-miR-3473c mmu-miR-19b-3p mmu-miR-291a-3p mmu-miR-34b-5p mmu-miR-15a-5p mmu-miR-17-5p mmu-miR-124-3p mmu-miR-802-5p mmu-miR-186-5p mmu-miR-1a-3p mmu-miR-96-3p mmu-miR-146a-5p mmu-miR-134-5p mmu-miR-1199-5p mmu-miR-1195 mmu-miR-544-3p mmu-miR-200a-3p mmu-miR-1933-3p mmu-miR-495-3p mmu-miR-141-3p mmu-miR-24-3p mmu-miR-369-3p
mmu-miR-3089-5p mmu-miR-7a-5p mmu-miR-1954 mmu-miR-759 mmu-miR-294-5p mmu-miR-295-5p mmu-miR-374b-5p mmu-miR-3969 mmu-miR-30b-5p mmu-miR-7b-5p mmu-miR-9-5p mmu-miR-3090-3p mmu-miR-692 mmu-miR-741-3p mmu-miR-1894-5p

microRNA set: Maturity onset diabetes of the young
